neurofilament bundle assembly
Macaca mulatta, Gene Ontology annotations

The assembly of neurofilaments into bundles, in which the filaments are longitudinally oriented, with numerous crossbridges between them. Neurofilament bundles may be cross-linked to each other, to membrane-bounded organelles or other cytoskeletal structures such as microtubules.

Identifier: GO:0033693
Synonyms: NF bundle assembly
Parent terms: is a intermediate filament bundle assembly
Aspect: biological process
Evidence codes: IBA biological aspect of ancestor; IEA electronic annotation

Genes annotated directly (3):
- NEFH (neurofilament heavy chain): involved in, IEA
- NEFL (neurofilament light chain): involved in, IBA; IEA
- NEFM (neurofilament medium chain): involved in, IBA
